# resistance to chemicals: increased (1,10-phenanthroline)

Organism: Saccharomyces cerevisiae S288C
Source: Saccharomyces Genome Database phenotype annotations

Genes whose perturbation gives this phenotype (3):
- YAP1 (DNA-binding transcription factor YAP1): overexpression, classical genetics PMID:8226890
- CAD1 (Cad1p): overexpression, classical genetics PMID:8226890
- SPO21 (Spo21p): null, large-scale survey PMID:10407277

Parent terms: is a resistance to chemicals: increased
